# RNA modification: increased (1,4-dithiothreitol)

Organism: Saccharomyces cerevisiae S288C
Source: Saccharomyces Genome Database phenotype annotations

Genes whose perturbation gives this phenotype (1):
- RPT3 (proteasome regulatory particle base subunit RPT3): overexpression, classical genetics, increase in the levels of spliced HAC1 mRNA under conditions of DTT-induced ER stress PMID:42666081

Parent terms: is a RNA modification: increased
